regulation of neuron death (GO:1901214)
Caenorhabditis elegans, WormEnrichr library GO Biological Process GeneRIF Predicted zscore

Set type: genes predicted for the term from their co-expression with genes already linked to it

Genes (200):
let-19, unc-70, ajm-1, spig-12, vab-23, mig-10, lron-11, lin-66, tbx-2, C16H3.3, plx-2, gex-2, F33E2.5, sto-1, irx-1, cpg-24, ced-11, hmg-1.2, faxc-1, daf-19, T09B4.5, hst-3.2, F07C6.4, src-1, sax-3,
F46H5.4, cey-1, ptr-25, igcm-4, hmg-1.1, igcm-3, mnp-1, F53B3.5, C08F1.10, efn-4, ceh-27, hmr-1, ifa-3, ttyh-1, R03H10.2, chd-7, nsy-1, madd-2, nab-1, jac-1, cst-1, F47G4.4, sup-37, T04F8.9, EEED8.15,
C40A11.6, pqn-41, ncx-3, fbxc-40, din-1, atf-2, let-418, dex-1, bet-2, egl-46, unc-130, cnt-2, cdh-9, unc-5, lit-1, pat-9, syd-2, rig-1, aat-3, rga-9, zfp-1, ten-1, sox-2, zag-1, afd-1,
ddr-1, ztf-6, egl-30, kal-1, mec-8, M03D4.4, pkn-1, Y39G10AR.11, his-24, pqn-15, cam-1, C33D9.5, dip-2, spc-1, somi-1, ttx-1, bath-9, hil-3, myrf-2, coh-1, sup-26, gogo-1, rho-1, unc-84, Y82E9BR.17,
mab-20, ceh-20, F59C12.3, chts-1, mig-13, nhr-25, arrd-4, pha-4, hrpr-1, eya-1, unc-120, mel-11, hmp-1, dgn-1, col-121, pop-1, fbxc-51, dsh-1, grdn-1, ncam-1, inso-1, ldb-1, T26C12.3, egl-27, rabr-1,
bed-2, ptp-3, C05D9.7, F13C5.2, Y75B8A.6, set-16, W04A8.4, dpy-27, miz-1, cwn-2, mig-38, dlg-1, osg-1, C06B8.7, hmg-11, alg-1, nlr-1, set-19, K10C3.4, toca-1, K01A2.3, Y49A10A.2, ebax-1, pis-1, cdc-25.2,
inx-3, pqn-80, syd-9, C17H11.6, zip-7, chd-3, sam-10, scd-1, ddr-2, F20C5.6, C08F1.11, cank-26, vab-3, R02D5.1, T28B8.1, flcn-1, jmjd-3.1, C05A9.2, clec-78, nra-3, lgl-1, F14B4.1, pxd-1, lin-17, B0250.12,
gei-4, crb-1, W03G11.4, mig-15, K09F5.6, skr-21, unc-33, syg-2, cfz-2, T24B8.3, let-526, F52G3.1, dpy-22, sdn-1, hbl-1, lrch-1, cbp-1, dpy-21, ZK512.1, F57G12.1, hlb-1, tam-1, cht-1, rga-2, cyd-1
